MPT_DECREASED_HEPATOBILIARY_SYSTEM_TUMOR_INCIDENCE
Mus musculus, MSigDB 2026.2.Mm, tumour phenotype ontology

less than the expected number of tumors originating in the hepatobiliary system in a given population in a given time period

Exact source: MP:0012421

Members (6):
Tert, Myd88, Pold4, Mtdh, Ccng1, Tlr2
